Relations of Homo sapiens TOMM20L in curated interaction databases, through Pathway Commons

TOMM20L interacts with ATXN3 (IntAct/BioGRID) [PMID 26186194, 28514442, 33961781]; DNAJC12 (IntAct/BioGRID) [PMID 26186194, 28514442, 33961781]; FAM25A (BioGRID) [PMID 32296183]; FAM25C (IntAct/BioGRID) [PMID 32296183]; FAM25G (BioGRID) [PMID 32296183]; GATC (IntAct/BioGRID) [PMID 32296183]; RNF8 (IntAct/BioGRID) [PMID 32296183]; UBQLN2 (IntAct/BioGRID) [PMID 32296183].